# Endothelial cell, Lymphoid tissue

Organism: Homo sapiens
Source: CellMarker 2.0
Tissue: Lymphoid tissue
Condition: normal

Marker genes (1):
- VWF (von Willebrand factor): experiment (PMID 31010835)

Cell Ontology: CL:0000115
Papers: Single-Cell Lymphocyte Heterogeneity in Advanced Cutaneous T-cell Lymphoma Skin Tumors. Clinical cancer research : an official journal of the American Association for 2019 (PMID 31010835)
